# MICU2

Organism: Homo sapiens
Source: miEAA, NPInter mature

microRNAs (15):
- hsa-miR-409-5p
- hsa-miR-146b-5p
- hsa-miR-145-3p
- hsa-miR-410-3p
- hsa-miR-216a-3p
- hsa-miR-224-5p
- hsa-miR-23b-3p
- hsa-miR-5195-3p
- hsa-miR-140-3p
- hsa-miR-6884-5p
- hsa-miR-23c
- hsa-miR-23a-3p
- hsa-miR-489-3p
- hsa-miR-613
- hsa-miR-146a-3p
